Organism: Caenorhabditis elegans
Source: Gene Ontology annotations
Aspect: biological process
Evidence codes: IDA direct assay

Genes annotated directly (1):
- snf-3 (Sodium- and chloride-dependent betaine transporter): involved in, IDA PMID:24212673

Further genes annotated to more specific terms (1):
dif-1

GO term: amino-acid betaine transport
The directed movement of betaine, the N-trimethyl derivative of an amino acid, into, out of or within a cell, or between cells, by means of some agent such as a transporter or pore.
Identifier: GO:0015838
Synonyms: betaine transport
Parent terms: is a quaternary ammonium group transport; is a modified amino acid transport
Child terms with annotated genes: carnitine transport (1)
